# beta-2-microglobulin binding

Organism: Mus musculus
Source: Gene Ontology annotations
Aspect: molecular function
Evidence codes: IBA biological aspect of ancestor; IEA electronic annotation; ISO sequence orthology; ISS sequence or structural similarity

Binding to beta-2-microglobulin.

Genes annotated directly (2):
- Hfe (homeostatic iron regulator): enables, IEA; ISO
- Mr1 (major histocompatibility complex, class I-related): enables, ISS; IEA; ISO

Genes annotated directly: enables, IBA; ISO (11):
- Fcgrt (Fc fragment of IgG receptor and transporter)
- H2-D1 (histocompatibility 2, D region locus 1)
- H2-K1 (histocompatibility 2, K1, K region)
- H2-L (histocompatibility 2, D region locus L)
- H2-M10.1 (histocompatibility 2, M region locus 10.1)
- H2-M2 (histocompatibility 2, M region locus 2)
- H2-Q10 (histocompatibility 2, Q region locus 10)
- H2-Q6 (histocompatibility 2, Q region locus 6)
- H2-Q7 (histocompatibility 2, Q region locus 7)
- H2-Q8 (histocompatibility 2, Q region locus 8)
- H2-T23 (histocompatibility 2, T region locus 23)

Genes annotated directly: enables, ISO (6):
H2-M10.2 H2-M10.4 H2-M3 H2-Q1 H2-Q2 H2-Q4

Genes annotated directly: enables, IBA (7):
H2-M1, H2-M11, H2-M9, H2-Q9, H2-T24, H2-T3, H2-T5

Identifier: GO:0030881
Parent terms: is a protein binding
